Organism: Mus musculus
Source: Mouse Genome Informatics, Mammalian Phenotype annotations of single-gene genotypes

Genes whose perturbation gives this phenotype (88):
- Setd5 (SET domain containing 5): Setd5<tm1.1Mgn>/Setd5<tm1.1Mgn> PMID:27864380
- Pparg (peroxisome proliferator activated receptor gamma): Pparg<tm1Rev>/Pparg<tm1Rev> PMID:10549290; Pparg<tm1Tka>/Pparg<tm1Tka> PMID:10549291
- Cdkn1c (cyclin dependent kinase inhibitor 1C): Cdkn1c<tm1Kat>/Cdkn1c<tm1Kat> PMID:11044465; Cdkn1c<tm1Kat>/Cdkn1c<tm1Kat> PMID:12468647; Cdkn1c<tm1Kat>/Cdkn1c<+> PMID:12468647
- Rspo3 (R-spondin 3): Rspo3<tm1Okam>/Rspo3<tm1Okam> PMID:16963017
- Prdm1 (PR domain containing 1, with ZNF domain): Prdm1<tm1Rob>/Prdm1<tm1Rob> PMID:15750184; Prdm1<tm2Rob>/Prdm1<tm2Rob> PMID:15750184; Prdm1<tm1.1Clme>/Prdm1<tm1.1Clme> PMID:15750184; 1 more
- Llgl2 (LLGL2 scribble cell polarity complex component): Llgl2<Gt(XS0846)Wtsi>/Llgl2<Gt(XS0846)Wtsi> PMID:21606200
- Rtl1 (retrotransposon Gaglike 1): Rtl1<tm1Fuis>/Rtl1<+> PMID:18176565
- Arap3 (ArfGAP with RhoGAP domain, ankyrin repeat and PH domain 3): Arap3<tm1.2Sve>/Arap3<tm1.2Sve> PMID:20978237
- Ggnbp2 (gametogenetin binding protein 2): Ggnbp2<Gt(IST12476F10)Tigm>/Ggnbp2<Gt(IST12476F10)Tigm> PMID:26764350
- Atf2 (activating transcription factor 2): Atf2<tm1Sis>/Atf2<tm1Sis> PMID:10364225
- Adamts3 (ADAM metallopeptidase with thrombospondin type 1 motif 3): Adamts3<tm1.2Itl>/Adamts3<tm1.2Itl> PMID:26446156
- Emg1 (EMG1 N1-specific pseudouridine methyltransferase): Emg1<tm1.1Btr>/Emg1<tm1.1Btr> PMID:25708872
- Wnk1 (WNK lysine deficient protein kinase 1): Wnk1<Gt(OST38262)Lex>/Wnk1<Gt(OST38262)Lex> PMID:19644017
- Hus1 (HUS1 checkpoint clamp component): Hus1<tm1Led>/Hus1<tm1Led> PMID:10921903
- Plk2 (polo like kinase 2): Plk2<tm1Rle>/Plk2<tm1Rle> PMID:12972611
- Spint1 (serine protease inhibitor, Kunitz type 1): Spint1<Gt(OST380474)Lex>/Spint1<Gt(OST380474)Lex> PMID:17174946
- Pgp (phosphoglycolate phosphatase): Pgp<tm1.2Ango>/Pgp<tm1.2Ango> PMID:27731369
- Calcrl (calcitonin receptor-like): Calcrl<tm1Kmca>/Calcrl<tm1Kmca> PMID:23635772
- Nipbl (NIPBL cohesin loading factor): Nipbl<Gt(RRS564)Byg>/Nipbl<+> PMID:32800293
- G6pdx (glucose-6-phosphate dehydrogenase X-linked): G6pdx<tm1Luz>/G6pdx<+> PMID:12169625
- Rictor (RPTOR independent companion of MTOR, complex 2): Rictor<tm1Mgn>/Rictor<tm1Mgn> PMID:16962829; Rictor<tm1.2Mgn>/Rictor<tm1.2Mgn> PMID:16962829; Rictor<tm1.3Mgn>/Rictor<tm1.3Mgn> PMID:16962829; 1 more
- Hsd17b2 (hydroxysteroid (17-beta) dehydrogenase 2): Hsd17b2<tm1Mpo>/Hsd17b2<tm1Mpo> PMID:18048640
- Dlk1 (delta like non-canonical Notch ligand 1): Dlk1<tm1.2Jvs>/Dlk1<+> PMID:23059197
- Egln1 (egl-9 family hypoxia-inducible factor 1): Egln1<tm1Fong>/Egln1<tm1Fong> PMID:16966370
- Fosl1 (fos-like antigen 1): Fosl1<tm1Wag>/Fosl1<tm1Wag> PMID:11044407
- Met (met proto-oncogene, receptor tyrosine kinase): Met<tm1Cbm>/Met<tm1Cbm> PMID:10995442
- Synb (syncytin b): Synb<tm1.2Ics>/Synb<tm1.2Ics> PMID:22032925
- Fbxw8 (F-box and WD-40 domain protein 8): Fbxw8<tm1Kei>/Fbxw8<tm1Kei> PMID:16880526
- Rxra (retinoid X receptor alpha): Rxra<tm1.1Pcn>/Rxra<tm1.1Pcn> PMID:19255444
- Vps53 (VPS53 GARP complex subunit): Vps53<tm1Xtz>/Vps53<tm1Xtz> PMID:18511934
- Dlc1 (deleted in liver cancer 1): Dlc1<Gt(XE082)Byg>/Dlc1<Gt(XE082)Byg> PMID:20199662
- Setd2 (SET domain containing 2): Setd2<tm1Zhch>/Setd2<tm1Zhch> PMID:20133625
- Myh9 (myosin, heavy polypeptide 9, non-muscle): Myh9<tm2(GFP/MYH10)Rsad>/Myh9<tm2(GFP/MYH10)Rsad> PMID:20679233; Myh9<tm4(GFP/MYH10/MYH9)Rsad>/Myh9<tm4(GFP/MYH10/MYH9)Rsad> PMID:20679233
- Socs3 (suppressor of cytokine signaling 3): Socs3<tm1Jni>/Socs3<tm1Jni> PMID:16517610; Socs3<tm1Wsa>/Socs3<tm1Wsa> PMID:11481489
- Itgb1 (integrin beta 1 (fibronectin receptor beta)): Itgb1<tm2Son>/Itgb1<tm2Son> PMID:12620989
- Mapk1 (mitogen-activated protein kinase 1): Mapk1<tm2Moga>/Mapk1<tm2Moga> PMID:14622137
- Pbrm1 (polybromo 1): Pbrm1<tm1Rtj>/Pbrm1<tm1Rtj> PMID:15601824
- Il11ra1 (interleukin 11 receptor subunit alpha 1): Il11ra1<tm1Gos>/Il11ra1<tm1Gos> PMID:9679067
- Ss18 (SS18, subunit of BAF chromatin remodeling complex): Ss18<tm1Adg>/Ss18<tm1Adg> PMID:16926188
- Hand1 (heart and neural crest derivatives expressed 1): Hand1<tm1Jcc>/Hand1<tm2.1Jcc> PMID:23911935; Hand1<tm2.1Jcc>/Hand1<tm2.1Jcc> PMID:23911935
- Tgfbr1 (transforming growth factor, beta receptor I): Tgfbr1<tm1Karl>/Tgfbr1<tm1Karl> PMID:11285230
- Etv2 (ets variant 2): Etv2<tm1Dlim>/Etv2<tm1Dlim> PMID:18462699
- Raf1 (Raf1 proto-oncogene, serine/threonine kinase): Raf1<tm1Bacc>/Raf1<tm1Bacc> PMID:11296228; Raf1<tm1Zim>/Raf1<tm1Zim> PMID:9767153
- Adm (adrenomedullin): Adm<tm1Unc>/Adm<tm1Unc> PMID:23635772
- Ern1 (endoplasmic reticulum to nucleus signalling 1): Ern1<tm1Tiw>/Ern1<tm1Tiw> PMID:19805353
- Epcam (epithelial cell adhesion molecule): Epcam<Gt(RST556)Byg>/Epcam<Gt(RST556)Byg> PMID:20046825
- Gcm1 (glial cells missing homolog 1): Gcm1<tm1Jcc>/Gcm1<+> PMID:22275534
- Mpi (mannose phosphate isomerase): Mpi<Gt(OST90588)Lex>/Mpi<Gt(OST90588)Lex> PMID:16339137
- Abca1 (ATP-binding cassette, sub-family A member 1): Abca1<tm1Wpfl>/Abca1<tm1Wpfl> PMID:10980140; Abca1<tm1Wpfl>/Abca1<+> PMID:10980140
- Med1 (mediator complex subunit 1): Med1<tm1Jkr>/Med1<tm1Jkr> PMID:10747854
- Slk (STE20-like kinase): Slk<Gt(BC0415)Wtsi>/Slk<Gt(BC0415)Wtsi> PMID:24868594
- Mecr (mitochondrial trans-2-enoyl-CoA reductase): Mecr<tm1.1(fabI)Akast>/Mecr<tm1.1(fabI)Akast> PMID:28369354
- Rb1 (RB transcriptional corepressor 1): Rb1<tm1Tyj>/Rb1<tm1Tyj> PMID:16449662; Rb1<tm1Dwg>/Rb1<tm1Dwg> PMID:16449662
- Hsp90ab1 (heat shock protein 90 alpha (cytosolic), class B member 1): Hsp90ab1<Gt(pGT1.8geo)1Pgr>/Hsp90ab1<Gt(pGT1.8geo)1Pgr> PMID:10654595
- Trip12 (thyroid hormone receptor interactor 12): Trip12<tm1Jyan>/Trip12<tm1Jyan> PMID:22028794
- Mapk14 (mitogen-activated protein kinase 14): Mapk14<tm1Nbr>/Mapk14<tm1Nbr> PMID:10949032
- Syde1 (synapse defective 1, Rho GTPase, homolog 1 (C. elegans)): Syde1<tm1.1Hwch>/Syde1<tm1.1Hwch> PMID:27917469
- Cul4b (cullin 4B): Cul4b<tm1.1Yxg>/Cul4b<+> PMID:22606329
- Pcgf6 (polycomb group ring finger 6): Pcgf6<tm1.2Hko>/Pcgf6<tm1.2Hko> PMID:28304275
- Wnt2 (WNT family member 2): Wnt2<tm1Bjw>/Wnt2<tm1Bjw> PMID:8951051
- Mapk7 (mitogen-activated protein kinase 7): Mapk7<tm1Jsca>/Mapk7<tm1Jsca> PMID:14675480
- Ubp1 (upstream binding protein 1): Ubp1<tm1Jmc>/Ubp1<tm1Jmc> PMID:15282311
- Map2k1 (mitogen-activated protein kinase kinase 1): Map2k1<Gt(ROSABetageo)J2Chrn>/Map2k1<Gt(ROSABetageo)J2Chrn> PMID:10209122; Map2k1<Gt(ROSABetageo)J2Chrn>/Map2k1<Gt(ROSABetageo)J2Chrn> PMID:16887817
- Asb4 (ankyrin repeat and SOCS box-containing 4): Asb4<tm1.2Cpat>/Asb4<tm1.2Cpat> PMID:24586788
- Bcl9l (B cell CLL/lymphoma 9-like): Bcl9l<tm1Taki>/Bcl9l<tm1Taki> PMID:22109522
- Tgif1 (TGFB-induced factor homeobox 1): Tgif1<tm1.1Caw>/Tgif1<+> PMID:23459932; Tgif1<tm1.1Caw>/Tgif1<tm1.1Caw> PMID:23459932
- Fgg (fibrinogen gamma chain): Fgg<tm1Fjc>/Fgg<tm1Fjc> PMID:11891199
- Nsdhl (NAD(P) dependent steroid dehydrogenase-like): Nsdhl<Bpa-8H>/Y PMID:15639195; Nsdhl<Str-1H>/Y PMID:15639195
- Syna (syncytin a): Syna<tm1.1Ics>/Syna<tm1.1Ics> PMID:19564597; Syna<tm1.1Ics>/Syna<tm1.1Ics> PMID:22032925
- Fzr1 (fizzy and cell division cycle 20 related 1): Fzr1<Gt(3003)Tgen>/Fzr1<Gt(3003)Tgen> PMID:20530197
- Foxd3 (forkhead box D3): Foxd3<tm2Lby>/Foxd3<tm2Lby> PMID:16039639; Foxd3<tm1Lby>/Foxd3<tm1Lby> PMID:16039639
- Birc6 (baculoviral IAP repeat-containing 6): Birc6<tm1Sjen>/Birc6<tm1Sjen> PMID:15485903
- Mir127 (microRNA 127): Mir127<tm1.1Acfs>/Mir127<+> PMID:26138477
- Pak4 (p21 (RAC1) activated kinase 4): Pak4<tm1Amin>/Pak4<tm1Amin> PMID:19464366
- Chm (CHM Rab escort protein): Chm<tm1Jvdh>/Chm<+> PMID:15242790; Chm<tm1Jvdh>/Y PMID:15242790
- Dlx3 (distal-less homeobox 3): Dlx3<tm1Mso>/Dlx3<tm1Mso> PMID:9874789
- Braf (B-Raf proto-oncogene, serine/threonine kinase): Braf<tm1.1Sva>/Braf<tm1.1Sva> PMID:16432225
- Cdx2 (caudal type homeobox 2): Cdx2<tm1Fbe>/Cdx2<+> PMID:16396910
- Sp3 (trans-acting transcription factor 3): Sp3<tm1Sus>/Sp3<tm1Sus> PMID:17584888
- Gab1 (growth factor receptor bound protein 2-associated protein 1): Gab1<tm1Wbm>/Gab1<tm1Wbm> PMID:10995442; Gab1<tm2Wbm>/Gab1<tm2Wbm> PMID:17881575
- Snx13 (sorting nexin 13): Snx13<tm1.1Frq>/Snx13<tm1.1Frq> PMID:17077144
- Dusp9 (dual specificity phosphatase 9): Dusp9<tm1Skey>/Dusp9<+> PMID:16135819; Dusp9<tm1Skey>/Y PMID:16135819
- Hsf1 (heat shock factor 1): Hsf1<tm1Ijb>/Hsf1<tm1Ijb> PMID:10545106
- Itgb3 (integrin beta 3): Itgb3<tm1Hyn>/Itgb3<tm1Hyn> PMID:9916135
- Tlk2 (tousled-like kinase 2 (Arabidopsis)): Tlk2<tm1.2Strc>/Tlk2<tm1.2Strc> PMID:28708136
- Notch2 (notch 2): Notch2<tm1Yha>/Notch2<tm1Yha> PMID:17359302
- Dph3 (diphthamine biosynthesis 3): Dph3<tm1Lepp>/Dph3<tm1Lepp> PMID:16648478
- Egfr (epidermal growth factor receptor): Egfr<tm1Mag>/Egfr<tm1Mag> PMID:7618084; Egfr<Wa5>/Egfr<Wa5> PMID:15366372; Egfr<Wa5>/Egfr<+> PMID:15366372

Further genes annotated to more specific terms (102):
- Usp22 (ubiquitin specific peptidase 22)
- Slc34a2 (solute carrier family 34 (sodium phosphate), member 2)
- Tjp1 (tight junction protein 1)
- Slc8a1 (solute carrier family 8 (sodium/calcium exchanger), member 1)
- H13 (histocompatibility 13)
- Cxadr (coxsackie virus and adenovirus receptor)
- Rgcc (regulator of cell cycle)
- Vhl (von Hippel-Lindau tumor suppressor)
- Xist (inactive X specific transcripts)
- Gjb2 (gap junction protein, beta 2)
- Tmed2 (transmembrane p24 trafficking protein 2)
- Apela (apelin receptor early endogenous ligand)
- Paxip1 (PAX interacting (with transcription-activation domain) protein 1)
- Zfp36l1 (zinc finger protein 36, C3H type-like 1)
- Traf2 (TNF receptor-associated factor 2)
- Pkd2 (polycystin 2, transient receptor potential cation channel)
- Nodal (nodal growth differentiation factor)
- Dnajb6 (DnaJ heat shock protein family (Hsp40) member B6)
- Pnpla6 (patatin-like phospholipase domain containing 6)
- Cirsr (corepressor of RBPJ and splicing regulator)
- Myc (Myc proto-oncogene, bHLH transcription factor)
- C3 (complement component 3)
- Ago2 (argonaute RISC catalytic subunit 2)
- Fgfr2 (fibroblast growth factor receptor 2)
- Fgfrl1 (fibroblast growth factor receptor-like 1)
- Numb (NUMB endocytic adaptor protein)
- Kifbp (kinesin family binding protein)
- Gpc3 (glypican 3)
- Inf2 (inverted formin, FH2 and WH2 domain containing)
- Peg10 (paternally expressed 10)
- Baiap2 (brain-specific angiogenesis inhibitor 1-associated protein 2)
- Fzd5 (frizzled class receptor 5)
- Tal1 (T cell acute lymphocytic leukemia 1)
- Ascl2 (achaete-scute family bHLH transcription factor 2)
- Zfp568 (zinc finger protein 568)
- Il10 (interleukin 10)
- Ddx11 (DEAD/H box helicase 11)
- Chtop (chromatin target of PRMT1)
- Sdc4 (syndecan 4)
- Ptp4a2 (protein tyrosine phosphatase 4a2)
- Cert1 (ceramide transporter 1)
- Ssr2 (signal sequence receptor, beta)
- Wasf2 (WASP family, member 2)
- Cited1 (Cbp/p300-interacting transactivator with Glu/Asp-rich carboxy-terminal domain 1)
- Tfap2c (transcription factor AP-2, gamma)
- Rbpj (recombination signal binding protein for immunoglobulin kappa J region)
- Ddx3x (DEAD box helicase 3, X-linked)
- Nek9 (NIMA (never in mitosis gene a)-related expressed kinase 9)
- Gjb3 (gap junction protein, beta 3)
- Itgb8 (integrin beta 8)
- Esrrb (estrogen related receptor, beta)
- Cfap53 (cilia and flagella associated protein 53)
- Hgf (hepatocyte growth factor)
- Cxxc4 (CXXC finger 4)
- Ccnc (cyclin C)
- Pdgfb (platelet derived growth factor subunit B)
- Pdgfrb (platelet derived growth factor receptor, beta polypeptide)
- Fbxl12 (F-box and leucine-rich repeat protein 12)
- Sav1 (salvador family WW domain containing 1)
- Atp11a (ATPase, class VI, type 11A)
- Psph (phosphoserine phosphatase)
- Arnt (aryl hydrocarbon receptor nuclear translocator)
- Akt1 (Akt serine/threonine kinase 1)
- Palb2 (partner and localizer of BRCA2)
- Erg (ETS transcription factor)
- Ppard (peroxisome proliferator activator receptor delta)
- Cxxc5 (CXXC finger 5)
- Stk11 (serine/threonine kinase 11)
- Map3k3 (mitogen-activated protein kinase kinase kinase 3)
- Rpgrip1l (Rpgrip1-like)
- Med24 (mediator complex subunit 24)
- Ctbp2 (C-terminal binding protein 2)
- Elavl1 (ELAV like RNA binding protein 1)
- Lama5 (laminin, alpha 5)
- Grb2 (growth factor receptor bound protein 2)
- Ubr4 (ubiquitin protein ligase E3 component n-recognin 4)
- Ttpa (tocopherol (alpha) transfer protein)
- Hoxa13 (homeobox A13)
- Fubp1 (far upstream element (FUSE) binding protein 1)
- Cbs (cystathionine beta-synthase)
- Mlst8 (MTOR associated protein, LST8 homolog (S. cerevisiae))
- Ccdc134 (coiled-coil domain containing 134)
- Ccdc8 (coiled-coil domain containing 8)
- Itgav (integrin alpha V)
- Csf2 (colony stimulating factor 2 (granulocyte-macrophage))
- Ncoa6 (nuclear receptor coactivator 6)
- Senp1 (SUMO1/sentrin specific peptidase 1)
- Fryl (FRY like transcription coactivator)
- Esx1 (extraembryonic, spermatogenesis, homeobox 1)
- Colgalt1 (collagen beta(1-O)galactosyltransferase 1)
- Exoc3l2 (exocyst complex component 3-like 2)
- Bcas3 (BCAS3 microtubule associated cell migration factor)
- Alkbh1 (alkB homolog 1, histone H2A dioxygenase)
- Erf (Ets2 repressor factor)
- Adgrg6 (adhesion G protein-coupled receptor G6)
- Ccn1 (cellular communication network factor 1)
- Cdh1 (cadherin 1)
- Ovol2 (ovo like zinc finger 2)
- Slc38a4 (solute carrier family 38, member 4)
- Ssr3 (signal sequence receptor, gamma)
- Ube2l3 (ubiquitin-conjugating enzyme E2L 3)
- Csde1 (cold shock domain containing E1, RNA binding)

Phenotype: abnormal placenta labyrinth morphology
any structural anomaly of the placental layers where embryonic blood vessels are surrounded by trophoblast cells and maternal blood, and is the site where the exchange of nutrients and waste products occurs between the maternal and fetal circulation
Identifier: MP:0001716
Synonyms: abnormal placenta labyrinthine zone morphology; abnormal placental labyrinth morphology
Parent terms: is a abnormal placenta morphology
Child terms with annotated genes: absent placental labyrinth (21); abnormal placental labyrinth vasculature morphology (96); abnormal placenta labyrinth size (58); abnormal placental labyrinth villi morphology (7); abnormal placenta intervillous maternal lacunae morphology (12); abnormal placenta fetal blood space morphology (8); disorganized placental labyrinth (10)
